ATP-dependent peptidase activity
Caenorhabditis elegans, Gene Ontology annotations

Catalysis of the hydrolysis of peptide bonds, driven by ATP hydrolysis.

Identifier: GO:0004176
Parent terms: is a peptidase activity; is a ATP-dependent activity
Aspect: molecular function
Evidence codes: IBA biological aspect of ancestor; IEA electronic annotation

Genes annotated directly (2):
- clpp-1 (ATP-dependent Clp protease proteolytic subunit 1, mitochondrial): enables, IEA; IBA
- lonp-1 (Lon protease homolog, mitochondrial): enables, IEA; IBA

Genes annotated directly: enables, IEA (10):
R13H4.6, ymel-1, Y47C4A.1, lido-17, F19B2.7, F46F5.5, spg-7, lonp-2, T23G4.2, ZK930.6
